presynaptic membrane
Macaca mulatta, Gene Ontology annotations

A specialized area of membrane of the axon terminal that faces the plasma membrane of the neuron or muscle fiber with which the axon terminal establishes a synaptic junction; many synaptic junctions exhibit structural presynaptic characteristics, such as conical, electron-dense internal protrusions, that distinguish it from the remainder of the axon plasma membrane.

Identifier: GO:0042734
Synonyms: pre-synaptic membrane; presynaptic plasma membrane
Parent terms: is a synaptic membrane; part of presynapse
Child terms with annotated genes: presynaptic active zone membrane (28); presynaptic endocytic zone membrane (5); extrinsic component of presynaptic membrane (6)
Aspect: cellular component
Evidence codes: EXP inferred from experiment; IBA biological aspect of ancestor; IDA direct assay; IEA electronic annotation; ISS sequence or structural similarity

Genes annotated directly (11):
- GPER1 (G protein-coupled estrogen receptor 1): is active in, IDA (part of glutamatergic synapse; part of neocortex) PMID:26941383 | located in, ISS
- DRD5 (dopamine receptor D5): is active in, IDA (part of globus pallidus) PMID:19750130; IDA (part of basal ganglion) PMID:19750130
- A0A1D5QGH4: colocalizes with, IEA
- EFNB3 (ephrin B3): is active in, IBA; IEA
- KCTD8 (potassium channel tetramerization domain containing 8): located in, IEA | is active in, IEA
- ADAM23 (ADAM metallopeptidase domain 23): is active in, IEA; IBA
- CADM3 (cell adhesion molecule 3): is active in, IEA; IBA
- CHRNA7 (cholinergic receptor nicotinic alpha 7 subunit): is active in, EXP (part of cholinergic synapse; part of neocortex) PMID:23818597; IDA (part of cholinergic synapse; part of neocortex) PMID:23818597; IBA; IEA
- SYT1 (synaptotagmin 1): is active in, IEA | located in, IEA
- DRD2 (dopamine receptor D2): is active in, IBA; IEA
- PDE2A3: located in, ISS

Genes annotated directly: located in, IEA (33):
ADCY8, ATP2B1, CADPS2, CHRNB2, CHRNB4, CNTNAP4, FMR1, GABBR1, GAD2, GRIN2A, GRM3, GRM7, HOGA1, IL31RA, KCTD12, KCTD16, LRFN3, MPP4, NRXN1, NRXN2, NRXN3, OTOF, PCDH8, PI4K2A, PICK1,
PRRT2, SLC4A8, SLC5A7, SNAP25, SYAP1, SYP, SYT7, ZNRF2

Genes annotated directly: is active in, IBA | located in, IEA (6):
KCNC3 GRIK5 GRIK4 GRIK2 UNC13C KCNC1

Genes annotated directly: is active in, IBA (13):
ADAM11, ADGRL1, EFNB1, EFNB2, GRIK1, GRIK3, GRIPAP1, KCNC4, RAB3GAP2, RIMS3, SLC6A2, UNC13A, UNC13B

Genes annotated directly: is active in, IEA (30):
KCNJ3, ANO1, EPHA4, RGS9, SLC1A2, GNB5, CNTN5, NAPEPLD, CADM1, ERBB2, CNTN6, GLRA3, ERBB4, PCDH17, GNAO1, ATP2B2, GABRR1, SLC1A6, RGS7BP, GPR151, KCNJ9, CNR1, PTPRS, EPHB2, RGS7,
RAC1, FLRT2, CTNNB1, HTR1B, CNTN1

Genes annotated directly: located in, IEA | is active in, IBA (4):
IGSF21, KCNC2, RIMS1, RIMS2

Further genes annotated to more specific terms (26):
A0A5F7ZQN8, C1QB, C1QC, CACNA1A, CACNA1D, CACNA2D1, CACNA2D3, CHRM2, CLTC, CPLX3, DNAJC6, FZD3, HCN1, ITGA3, LOC703257, LPAR2, NECTIN1, NTM, NTNG1, NTNG2, PICALM, SNAP91, STX11, STX19, STX1B,
STX2
